Factor: RHOXF2B (Rhox homeobox family member 2B)
Species: Homo sapiens
Database: ChIP-Atlas target genes
Method: ChIP-seq peaks within 5 kb of the transcription start site, averaged over public experiments; at most 1,000 genes are listed

Genes ranked by mean peak score (152):
FRG2C MTRNR2L1 ZNF595 DUX4 WDR74 FRG2 DNAJB4 DDIT4 GTPBP6 DDAH2 SIRT4 CFLAR TXNIP OPLAH CDK19 AMD1 COL23A1 FZD5 LOC102724652 CRYAA SPATA9 RHOBTB3 GAGE2C GAGE2B GAGE2A
NUP214 C3orf86P OPRL1 LKAAEAR1 USP17L22 USP17L20 UBE2L3 USP17L5 USP17L30 USP17L29 USP17L28 USP17L27 USP17L26 USP17L25 USP17L24 TMEM107 EXOSC6 GDF15 SCAMP3 FTH1 RCC1 FBXO11 MRPL40 HIRA CANT1
LZTR1 PHF23 DVL2 NUP62 IL4I1 ATF5 POLDIP3 KAT5 PRKRIP1 MCOLN1 PRAME NDUFAB1 SUMF2 TSPOAP1 TRUB2 COQ4 TMEM164 HNRNPH1 GAGE7 GAGE6 GAGE5 GAGE4 GAGE12I GAGE12F GAGE12B
POLD1 CXCL2 APOM FTL TUBA1B ZNF367 BAG6 NAT10 ZAP70 GPANK1 C6orf47 PABPN1 UBE2M CHMP2A RBBP5 DNAJC9 TOP3B SLC35A2 TMEM259 SCRIB FBXW2 H4C11 SUPT7L SLC4A1AP FCMR
POLR2J3 MSH4 SYCE2 H4C3 H1-6 UBC BAX USP17L21 USP17L12 USP17L11 WASHC2C SUPV3L1 PPIL2 TTI2 PTPN6 GAGE12J GAGE12G GAGE12D C12orf57 LOC389831 ZFP1 TRMO MAPK1 HEMK2 POLB
LUC7L2 FMC1-LUC7L2 FMC1 LAMP1 DYNC2I2 STK40 UFD1 TCAF2 CDC45 RNF187 MRPL53 RSRP1 MRPS18C HELQ APTX NRAS SNAPC5 KLHL12 HTR5A EIF2D MRPS18B GET4 H4C2 H3C2 ACTRT3
IFNAR1 H3-3B
